Organism: Sus scrofa
Source: Gene Ontology annotations
Aspect: biological process
Evidence codes: IEA electronic annotation

Genes annotated directly: involved in, IEA (4):
DRC4, DZIP1, CCDC88A, CROCC

Further genes annotated to more specific terms (1):
EFCAB7

GO term: positive regulation of protein localization to cilium
Any process that activates or increases the frequency, rate or extent of protein localization to cilium.
Identifier: GO:1903566
Synonyms: up regulation of protein localization to cilium; up-regulation of protein localization to cilium; upregulation of protein localization to cilium
Parent terms: is a regulation of protein localization to cilium; is a positive regulation of protein localization
Regulates: positively regulates protein localization to cilium
Child terms with annotated genes: positive regulation of protein localization to ciliary membrane (1)
